GO term: L-valine catabolic process
Species: Canis lupus familiaris
Database: Gene Ontology annotations
Description: The chemical reactions and pathways resulting in the breakdown of L-valine.
Identifier: GO:0006574
Synonyms: valine breakdown; valine catabolism; valine degradation
Parent terms: is a branched-chain amino acid catabolic process; is a proteinogenic amino acid catabolic process
Aspect: biological process
Evidence codes: IBA biological aspect of ancestor; IEA electronic annotation

Genes annotated directly (2):
- DBT (dihydrolipoamide branched chain transacylase E2): involved in, IEA
- HIBCH (3-hydroxyisobutyryl-CoA hydrolase): involved in, IEA

Genes annotated directly: involved in, IBA; IEA (4):
- A0A8I3MR17
- HIBADH (3-hydroxyisobutyrate dehydrogenase)
- ALDH6A1 (aldehyde dehydrogenase 6 family member A1)
- BCAT2 (branched chain amino acid transaminase 2)
